# 3'-phosphoadenosine 5'-phosphosulfate binding (GO:0050656)

Organism: Mus musculus
Source: miEAA, GO Annotations indirect mature

microRNAs (9):
mmu-miR-3081-3p mmu-miR-3104-3p mmu-miR-340-5p mmu-miR-466f-3p mmu-miR-466l-3p mmu-miR-466q mmu-miR-467f mmu-miR-669c-3p mmu-miR-9-5p
